Organism: Caenorhabditis elegans
Source: Alliance of Genome Resources disease annotations
Evidence codes: IEA electronic annotation

Associated genes (1):
- dyf-5 (Serine/threonine-protein kinase dyf-5): implicated via orthology, IEA based on MAK (Hsa)

Disease: retinitis pigmentosa 62
A retinitis pigmentosa that has material basis in mutation in the MAK gene on chromosome 6p24.2.
Identifier: DOID:0110380
Synonyms: MAK-RELATED CONDITION; MAK-RELATED DISORDERS; MAK-RELATED RETINOPATHY; RP62
Parent terms: is a autosomal recessive disease; is a retinitis pigmentosa
